# Dementia

Organism: Homo sapiens
Source: Harmonizome dataset HuGE Navigator Gene-Phenotype Associations
Set type: phenotype
Association: gene-phenotype associations by automated GWAS curation
Measurement: genetic association by text-mining

A cognitive disorder resulting from a loss of brain function affecting memory, thinking, language, judgement and behavior. (Human Disease Ontology, DOID_1307)

Genes (170):
SLC7A4, NR1H3, SLC6A3, CDK1, SLC22A5, CYP3A4, PLTP, APOB, COMT, GBA1, MSRB3, HMGCR, CR1, CYP3A5, SREBF1, ACE, HSPA1A, ABCA1, NOTCH3, GSK3B, IL1B, PPARA, IL6, ACAT2, UCHL1,
GRN, CXCL8, CCL8, ABCA2, FUS, VDR, SLC47A1, PLA2G7, ESR1, MS4A6A, REST, APOA1, SOD1, VCP, SORL1, GCKR, APCS, NT3, APOE, SAA1, CCL2, DCTN1, PSRC1, CHRFAM7A, SLC22A1,
HLA-DRB4, CHRM2, ALDH18A1, LDLR, MT-ND1, MAPT, FOLR1, SCARB1, TARDBP, LIPC, HRK, HLA-DQB1, SLC16A9, MT-ND2, DPP4, PPARG, S100B, PTGS2, RUNX1, CTSD, ALDH2, MTHFD1L, EPHA1, SREBF2, LMNA,
PLA2G2A, SERPINA3, SLC17A1, HFE, FBXW8, TRPM7, APP, APOC1, LPL, MLXIPL, CYP26A1, SORT1, MTHFR, CETP, LCAT, AGER, PDZK1, PSEN2, SELENOS, HLA-DRB3, NR1I3, MAOA, PON1, SLC22A12, PICALM,
SLC22A11, MMP9, VLDLR, NR3C1, HLA-DRB5, LRP2, TNF, LRRK2, MASP2, BCHE, ABCG2, DRD4, CD2AP, IL1RN, LIPG, TYMS, CLU, DCUN1D1, SERPINE1, DRP2, PSEN1, NAT2, TFAM, MMP3, CHMP2B,
BIN1, ESR2, IL1A, H6PD, HSD11B1, TLR4, CD33, POR, SLC2A9, C9orf72, VEGFA, LRPAP1, HLA-DRB1, ABCB1, SERPINA13P, NOS3, SNCA, PRNP, SLC22A2, TOM1L2, CARMIL1, AHR, LRP1, WIF1, FMR1,
ATPAF2, CYP2D6, NR1H2, TGFB1, NR1I2, LRP8, CELSR2, PCSK9, IGF1R, BDNF, STH, ASTN2, PARK7, ABCA7, BACE1, A2M, SLC6A4, GALNT2, ACAT1, CRP
